Non-neuronal Cell CL0000548
Homo sapiens, Enrichr library Azimuth Cell Types 2021

Set type: marker genes of a cell type
Resource: https://azimuth.hubmapconsortium.org/

Genes (10):
- QKI (QKI, KH domain containing RNA binding)
- CDH20 (cadherin 20)
- MAP4K4 (mitogen-activated protein kinase kinase kinase kinase 4)
- NCKAP5 (NCK associated protein 5)
- PPP2R2B (protein phosphatase 2 regulatory subunit Bbeta)
- PHLPP1 (PH domain and leucine rich repeat protein phosphatase 1)
- PTGDS (prostaglandin D2 synthase)
- DOCK1 (dedicator of cytokinesis 1)
- PDE4B (phosphodiesterase 4B)
- ZBTB20 (zinc finger and BTB domain containing 20)
